Organism: Bos taurus
Source: Gene Ontology annotations
Aspect: biological process
Evidence codes: IBA biological aspect of ancestor; IDA direct assay; IEA electronic annotation; ISS sequence or structural similarity

Genes annotated directly (2):
- MMAB: involved in, IDA PMID:12514191; IEA
- MMACHC: involved in, IEA; ISS; IBA

Genes annotated directly: involved in, IEA (5):
AMN, CUBN, MMADHC, MTR, MTRR

GO term: cobalamin metabolic process
The chemical reactions and pathways involving cobalamin (vitamin B12), a water-soluble vitamin characterized by possession of a corrin nucleus containing a cobalt atom.
Identifier: GO:0009235
Synonyms: cobalamin metabolism; vitamin B12 metabolic process; vitamin B12 metabolism
Parent terms: is a tetrapyrrole metabolic process
